# syndromic intellectual disability

Organism: Homo sapiens
Source: Rat Genome Database disease ontology annotations
Evidence codes: IAGP association of genotype and phenotype; ISS sequence or structural similarity

An intellectual disability that is characterized by the presence of associated medical and behavioral sign and symptoms.

Genes annotated directly (27):
- KMT2C (lysine methyltransferase 2C): IAGP from ClinVar PMID:25741868
- ASXL3 (ASXL transcriptional regulator 3): IAGP from ClinVar; IAGP from ClinVar PMID:25741868
- MEIS2 (Meis homeobox 2): IAGP from ClinVar PMID:24678003
- ADARB1 (adenosine deaminase RNA specific B1): IAGP from ClinVar PMID:25741868
- AUTS2 (activator of transcription and developmental regulator AUTS2): IAGP from ClinVar PMID:25741868
- CCDC82 (coiled-coil domain containing 82): IAGP from ClinVar PMID:25741868
- PIGL (phosphatidylinositol glycan anchor biosynthesis class L): IAGP from ClinVar PMID:11438011
- KIF1A (kinesin family member 1A): IAGP from ClinVar PMID:25265257
- TRIO (trio Rho guanine nucleotide exchange factor): IAGP from ClinVar PMID:25741868
- KIF21B (kinesin family member 21B): IAGP from ClinVar PMID:25741868
- H1-4 (H1.4 linker histone, cluster member): IAGP from ClinVar PMID:25741868
- CDK13 (cyclin dependent kinase 13): IAGP from ClinVar PMID:25741868
- NSD2 (nuclear receptor binding SET domain protein 2): IAGP from ClinVar; IAGP from ClinVar PMID:25741868
- RAI1 (retinoic acid induced 1): IAGP from ClinVar PMID:25741868
- SYT1 (synaptotagmin 1): IAGP from ClinVar PMID:25741868
- BAZ1B (bromodomain adjacent to zinc finger domain 1B): IAGP from ClinVar PMID:25741868
- BRPF1 (bromodomain and PHD finger containing 1): ISS from MouseDO
- BPTF (bromodomain PHD finger transcription factor): IAGP from ClinVar PMID:25741868
- SSBP3 (single stranded DNA binding protein 3): IAGP from ClinVar PMID:25741868
- HDAC9 (histone deacetylase 9): IAGP from ClinVar PMID:25741868
- NAA15 (N-alpha-acetyltransferase 15, NatA auxiliary subunit): IAGP from ClinVar PMID:25741868
- TLK2 (tousled like kinase 2): IAGP from ClinVar PMID:25741868
- DDB1 (damage specific DNA binding protein 1): IAGP from ClinVar PMID:25741868
- MED12 (mediator complex subunit 12): IAGP from ClinVar PMID:25741868
- OPHN1 (oligophrenin 1): ISS from MouseDO
- BRD4 (bromodomain containing 4): IAGP from ClinVar; IAGP from ClinVar PMID:25741868
- ASXL2 (ASXL transcriptional regulator 2): IAGP from ClinVar PMID:25741868

Genes annotated directly: IAGP from ClinVar (5):
- FHIP2A (FHF complex subunit HOOK interacting protein 2A)
- KDM3B (lysine demethylase 3B)
- WDFY3 (WD repeat and FYVE domain containing 3)
- KAT6A (lysine acetyltransferase 6A)
- PTH2R (parathyroid hormone 2 receptor)

Further genes annotated to more specific terms (93):
- PRPS1 (phosphoribosyl pyrophosphate synthetase 1)
- FGD1 (FYVE, RhoGEF and PH domain containing 1)
- HNRNPH2 (heterogeneous nuclear ribonucleoprotein H2)
- MTSS2 (MTSS I-BAR domain containing 2)
- HSD17B10 (hydroxysteroid 17-beta dehydrogenase 10)
- NRXN1 (neurexin 1)
- RBMX (RNA binding motif protein X-linked)
- LAS1L (LAS1 like ribosome biogenesis factor)
- THOC2 (THO complex subunit 2)
- USP9X (ubiquitin specific peptidase 9 X-linked)
- FRYL (FRY like transcription coactivator)
- ZDHHC9 (zDHHC palmitoyltransferase 9)
- HIVEP2 (HIVEP zinc finger 2)
- GABBR2 (gamma-aminobutyric acid type B receptor subunit 2)
- HDAC8 (histone deacetylase 8)
- AFF2 (ALF transcription elongation factor 2)
- DHTKD1 (dehydrogenase E1 and transketolase domain containing 1)
- ARHGAP5 (Rho GTPase activating protein 5)
- CNKSR2 (connector enhancer of kinase suppressor of Ras 2)
- NR2F1 (nuclear receptor subfamily 2 group F member 1)
- SFTPA2 (surfactant protein A2)
- IQSEC2 (IQ motif and Sec7 domain ArfGEF 2)
- CLIC2 (CLIC family member 2)
- STAG2 (STAG2 cohesin complex component)
- IGBP1 (immunoglobulin binding protein 1)
- HS6ST2 (heparan sulfate 6-O-sulfotransferase 2)
- CSTF2 (cleavage stimulation factor subunit 2)
- SLC9A7 (solute carrier family 9 member A7)
- HUWE1 (HECT, UBA and WWE domain containing E3 ubiquitin protein ligase 1)
- ARX (aristaless related homeobox)
- FAM50A (family with sequence similarity 50 member A)
- GRIA3 (glutamate ionotropic receptor AMPA type subunit 3)
- UPF3B (UPF3B regulator of nonsense mediated mRNA decay)
- PTCHD1 (patched domain containing 1)
- ARHGEF2 (Rho/Rac guanine nucleotide exchange factor 2)
- SCAF4 (SR-related CTD associated factor 4)
- MED13L (mediator complex subunit 13L)
- ZC4H2 (zinc finger C4H2-type containing)
- PHF8 (PHD finger protein 8)
- RAB3GAP2 (RAB3 GTPase activating non-catalytic protein subunit 2)
- CTCF (CCCTC-binding factor)
- WNK3 (WNK lysine deficient protein kinase 3)
- RLIM (ring finger protein, LIM domain interacting)
- CUL4B (cullin 4B)
- GLRA2 (glycine receptor alpha 2)
- UBE3B (ubiquitin protein ligase E3B)
- ZFX (zinc finger protein X-linked)
- RAB39B (RAB39B, member RAS oncogene family)
- SMARCE1 (SWI/SNF related BAF chromatin remodeling complex subunit E1)
- CLCN4 (Cl-/H+ antiporter 4)
- DHDDS (dehydrodolichyl diphosphate synthase subunit)
- POLA1 (DNA polymerase alpha 1, catalytic subunit)
- NONO (non-POU domain containing octamer binding)
- FOXP1 (forkhead box P1)
- FGF13 (fibroblast growth factor 13)
- NPHP1 (nephrocystin 1)
- RAB40AL (RAB40A like)
- SLC9A6 (solute carrier family 9 member A6)
- RMND1 (required for meiotic nuclear division 1 homolog)
- DDX3X (DEAD-box helicase 3 X-linked)
- IGSF10 (immunoglobulin superfamily member 10)
- ANAPC7 (anaphase promoting complex subunit 7)
- AP1S2 (adaptor related protein complex 1 subunit sigma 2)
- MSL3 (MSL complex subunit 3)
- KDM5C (lysine demethylase 5C)
- SHROOM4 (shroom family member 4)
- DNMT3A (DNA methyltransferase 3 alpha)
- MECP2 (methyl-CpG binding protein 2)
- ATRX (ATRX chromatin remodeler)
- FGFR1 (fibroblast growth factor receptor 1)
- ZMYM3 (zinc finger MYM-type containing 3)
- TUBB3 (tubulin beta 3 class III)
- RPL10 (ribosomal protein L10)
- DHCR24 (24-dehydrocholesterol reductase)
- PCGF2 (polycomb group ring finger 2)
- SMS (spermine synthase)
- SATB2 (SATB homeobox 2)
- NKAP (NFKB activating protein)
- CASK (calcium/calmodulin dependent serine protein kinase)
- PQBP1 (polyglutamine binding protein 1)
- PITX2 (paired like homeodomain 2)
- MAST1 (microtubule associated serine/threonine kinase 1)
- KLB (klotho beta)
- ARHGAP35 (Rho GTPase activating protein 35)
- TAF1 (TATA-box binding protein associated factor 1)
- EIF2S3 (eukaryotic translation initiation factor 2 subunit gamma)
- SPTAN1 (spectrin alpha, non-erythrocytic 1)
- CDKL5 (cyclin dependent kinase like 5)
- ACACA (acetyl-CoA carboxylase alpha)
- PHF6 (PHD finger protein 6)
- ATP6AP2 (ATPase H+ transporting accessory protein 2)
- UBE2A (ubiquitin conjugating enzyme E2 A)
- RAB3GAP1 (RAB3 GTPase activating protein catalytic subunit 1)

Identifier: DOID:0050888
Parent terms: is a intellectual disability
Child terms with annotated genes: syndromic X-linked intellectual disability (69); Pan-Chung-Bellen syndrome (1); Fliedner-Zweier syndrome (1); desmosterolosis (1); Ferguson-Bonni neurodevelopmental syndrome (1); impaired intellectual development and distinctive facial features with or without cardiac defects (2); neurodevelopmental disorder with midbrain and hindbrain malformations (1); developmental delay and seizures with or without movement abnormalities (2); intellectual developmental disorder with ocular anomalies and distinctive facial features (1); intellectual disability-severe speech delay-mild dysmorphism syndrome (1); Pitt-Hopkins-like syndrome 2 (1); mega-corpus-callosum syndrome with cerebellar hypoplasia and cortical malformations (1); Kaufman oculocerebrofacial syndrome (1); Bosch-Boonstra-Schaaf optic atrophy syndrome (1); Tatton-Brown-Rahman syndrome (2); Turnpenny-Fry Syndrome (1); Martsolf Syndrome (8); Neurodevelopmental Disorder with Poor Language and Loss of Hand Skills (1)
